12831403-Table1
Homo sapiens, Harmonizome dataset GeneSigDB Published Gene Signatures

Study: PMID:12831403
Link: http://genesigdb.org/genesigdb/signaturedetail.jsp?signatureId=12831403-Table1
Set type: PubMedID
Association: gene-PubMedID associations by PubMedID of publication reporting gene signature
Measurement: association by data aggregation

Genes (11):
RPL8 SRI SPTBN1 ACP6 MYRFL MDH2 RHOU CELA1 ARG2 ADA COX7B
